Organism: Homo sapiens
Source: Enrichr library Rummagene signatures
Set type: gene sets mined from supplementary tables of open-access papers
Resource: https://rummagene.com/

Labelled up (21):
OR4A47, PTHLH, IFI27L1, NPAS3, ABCB1, WFIKKN2, CALD1, CYP24A1, IFI27, AK7, HGF, EFHD1, PDE3B, NIBAN1, PCDH17, OR4A4P, ELAPOR2, HFE, IFI27L2, BRINP3, SEMA3D

Gene list: PMC6299474-41598 2018 36231 MOESM6 ESM.xlsx-Sheet1-Top Ten Up-Regulated Genes In MCF-RES Cells
Study: PMC6299474
